Organism: Homo sapiens
Source: Harmonizome dataset JASPAR Predicted Human Transcription Factor Targets 2025
Set type: transcription factor
Association: target gene-transcription factor associations predicted using known transcription factor binding site motifs
Measurement: association by computational motif search

Genes (2500):
ASMTL, POTEB3, POTEH, POTEM, H4C15, QTGAL, TEX28, ZNF565, ADGRB2, USP9Y, TKTL1, GET4, DDX18, TRIM50, FKBP6, TRIM74, H3C7, H3C13, CIART, GTPBP6, CERS3, ARC, ZZZ3, CSF2RA, NHLRC1,
NPIPA2, SCO2, UBALD1, PINX1, SRMS, FAM184B, SPNS1, LONP1, GALNS, SLCO4A1, TGFBRAP1, CST7, UBE2R2, SPG21, DAZAP1, MACROD1, SLC7A5, NLRP3, PRKAR1B, ZNF438, MYO1E, ENOX1, OLFM2, S100A9, H6PD,
BEX2, CABIN1, POTEJ, KRTAP2-3, PLD6, LAMP1, SLC25A31, MPC1L, HRAS, RNF212, MMP21, SAP25, FAM174C, OLFM1, PATZ1, ABCB6, MAP7D2, IP6K1, GPR155, WFDC1, LRIG3, AMDHD2, THRB, FAM47E-STBD1, HOXA4,
PNMA6E, TFDP1, MCRIP1, ARID3A, GNPTG, IMMP2L, ANKRD37, BLTP2, ADAMTS13, OBP2A, CLCN7, TSNARE1, AK8, NUDT14, SYCP2, CT45A8, SCARA3, SCGB1D1, EBF3, QKI, HERC3, GRM2, ZMYND12, ZNF653, RGS9BP,
TSPAN7, USP2, IGF1R, PUDP, PIWIL1, THAP7, DPEP3, NPPC, PFKL, UQCR11, HOOK1, KCNH2, PROC, GRSF1, NPTX2, PGLYRP1, KDELR2, BRF1, USP36, SLC38A1, ADCY9, PLA2G2F, TRPM7, SORCS3, HLX,
AKAP17A, ATP9B, XYLT2, FZD9, GRIN2B, ARF4, ZNF692, FAM78A, SBK1, TRIM35, PTK2B, NUP85, ZNF787, SEMA3G, KRTAP2-2, ARHGAP35, ENO1, MZB1, PPP1R1B, MTHFR, NKIRAS1, BAX, GATD1, SUPT20HL2, FOXRED2,
AATF, CLN6, SACK1F, RPEL1, TRPV3, PRTN3, CD81, GLYR1, CLCN6, ANAPC4, CD248, PDPK1, HERPUD1, CCDC169-SOHLH2, DYM, USP48, CATSPERD, UBXN6, FRAT2, NAPSA, CMC2, RPL22, TMEM204, ETF1, PERM1,
ILF3, COMMD3-BMI1, ATP5MC1, PTPRS, LMTK3, ALDH3B1, TIGD5, COL6A2, GGT6, SYNJ2, CPT1A, FNIP1, CREB3L2, CDC16, TSR3, CPLX3, HELT, TMEM116, SEL1L2, CABP7, FBXO41, MIF4GD, PRSS36, ACACA, TADA2A,
ARHGEF18, ZNF835, FAM178B, PTGES2, LAMTOR5, MCM7, C1QC, KLF15, RPS6KA5, KLHL42, TRAPPC5, HS3ST3A1, COMTD1, KLRG1, COLEC12, SPTY2D1, SNX32, WDR4, NDUFV3, SLTM, ARHGDIG, JPH1, BIVM-ERCC5, BIVM, TMEM170B,
STC2, UTP18, VPS11, EPPK1, GOLGA8B, SLC25A23, ULK3, FN3K, ACHE, GPR152, CABP4, CTDP1, INO80, BAHCC1, SLC6A7, MBNL3, WFIKKN1, COPS9, RNF39, MAMDC4, RAB3A, TEC, GNB4, NUDT8, VWCE,
PPCS, CGB1, DYRK1B, TMEM171, IGFBP7, SHROOM1, GSTT4, LRRC37A3, HSD17B4, TRAF3, ITGB2, PDE4A, TPRA1, SLIT3, SLC39A13-AS1, FOXK2, SLC25A30, LRFN4, CLDN14, SLC48A1, CUTA, PHF10, CALY, PMVK, RALGAPA2,
IQSEC1, FBXL20, LCN10, TERT, HSF5, CHRM1, VEGFB, STX6, CGB8, AK7, KATNAL2, ADAP1, GNB1, CAMTA2, RAPSN, RAB4A, PER1, SVIL, SMIM29, ALOX15, GOLGA8A, RNASEH2A, MTSS2, UBE2Q1, SPHKAP,
LOC102724652, CLUH, REV3L, EPS8L2, NDUFAB1, H2AC11, SLC7A1, UBL4A, RNASET2, RETREG1, ELF4, H2AZ2, ZNF74, SAFB, CHST12, ZDHHC9, ATP6V1E2, RBM15, CHTF18, RAPGEF5, SERPINA2, PDHX, FGF22, ANKRD30A, CRELD1,
RTP5, CA6, DENND1A, TBC1D16, DNMT1, PGRMC2, EEF1AKMT4-ECE2, SYN1, MOAP1, LYSET, INSL3, AGPAT3, IL17C, PLXNA3, POTEC, NPDC1, HMGN4, TRIP13, TIMM13, MRPL23, WFDC5, BTF3L4, ARHGAP12, CIDEA, TRMT61A,
DOP1B, MNX1, IRF7, H2BC4, TMEM219, RALA, SFTPA1, FNDC10, TRIP12, UBE2J2, ZNF263, LILRA6, TNFSF4, BAIAP2L2, ATXN2L, KHDRBS3, GPR101, RPUSD1, TMEM120B, TERB1, AHNAK2, ARRDC1, OR2V1, CBX7, GK5,
RNF138, PWWP2B, COX20, STMN1, ZNRF2, TSPY10, GTF3A, PEX3, IFRD2, MAPK8, CENPM, SMIM45, PGM2, GALP, GIGYF1, SHMT1, RBMY1D, TBC1D3G, CFAP276, RRP7A, GCC2, CDK5RAP3, PDPR, XPO5, NOP14,
GRK4, TRPM2, DUT-AS1, STAT5A, ZNRF3, NT5C, LY6D, SLC39A11, ANAPC7, MTHFD1L, CDV3, DVL2, SLC25A22, NR0B1, INO80C, DIS3L2, PNMA6A, MYDGF, SLC35H1, ISOC2, ATG3, PNMA5, FRMD8, AQP6, RSPO4,
C2CD2, RRAGB, OLFML2A, TXN2, SNAI1, GATA5, POMT1, MTDH, PICALM, RGS2, PHC3, DNAJC2, MTCH2, FNDC11, NKX6-3, DENND2D, PNMA3, LMBR1, PTBP1, IL3RA, PPA1, FBXO32, ZNF239, PLIN4, SFMBT1,
AGRP, CYB561, SLC29A4, ATOH7, GOLGA6L2, SH3GL1, SLX1A, SLX1B, POLR2H, CACUL1, SMYD3, CIPC, KLRG2, IGF2R, MEIOC, GNPDA1, THAP8, WDR62, FADS2, CCDC106, COX18, ATOH1, ZFR2, RRP1B, PPFIA4,
PIP4K2A, CDH15, PNMA8A, ARFGAP3, BMAL2, POU2F2, RHOD, ELMO3, SAYSD1, UBE2Q2, TMEM222, RHBDL1, ZC3HAV1L, DGCR6L, BOLA2B, COL23A1, SRPX, ALG6, SYCE2, KCNJ12, IL2RB, TNS1, RNF157, CD55, STK31,
YDJC, MUC5B, AKAP8, BCOR, LGALS12, CCDC6, SLC30A5, CDC37, ERAS, SLC25A19, TDRD5, MGST3, IGFBP2, RHEB, DLL4, BATF2, GPHN, HMGN1, CFH, LDHAL6A, TEKT2, GTF2A1, ACAD9, KCTD16, YIPF5,
ATP2B3, PCDHGA8, LGALS9C, BLOC1S3, PCDHGA5, RALGDS, TPD52L2, NADK2, HSF4, PARVG, SCRT2, USP6NL, BATF3, GMEB1, VMAC, ZFPM1, SCMH1, GPM6A, COA7, ERAP1, GPR180, PSMB3, PCGF2, IZUMO2, ZNF367,
SCD, NCR3LG1, MOGAT1, CKMT2, CENPS-CORT, LGALS3BP, PER3, MOCOS, DCDC2C, TUG1, MORC2, ATOX1, UBE2V2, NPAS2, TBC1D15, ZNF57, RAD23A, MCIDAS, LGALS3, FAM53A, AKR1D1, GLP2R, GSG1L2, SFTPA2, SPTLC1,
CSP2, HRH2, ADAM12, MYH7B, SRSF10, ARRB1, AUTS2, FHIT, GRM5, ACTR5, CUL5, SLC37A2, KCTD11, LNC-LBCS, FKBP8, PRDX3, NUBP2, DSCAM, CBX6, ZNF469, STK24, ABCC3, HNRNPC, DNAAF5, ATAD1,
PTF1A, SLC19A1, MRPL41, SPPL3, GAL3ST3, ASNS, SNF8, SLC25A10, MEF2A, QRICH2, RNF166, CTU2, NDC1, COL1A2, VCX2, VCX3A, SOHLH1, SNRPA, ALPL, SLC16A3, KRT38, SUPV3L1, PROK2, CT45A10, EFCAB10,
ELL, TNFRSF4, UBE3D, TRIM27, ANXA8L1, PPFIA2, BARX1, ZNF496, TRAPPC2L, ATP7A, PGK1, TP53I11, CT45A7, KBTBD11, FAM161A, ZNF280D, HUS1, TMEM169, OBI1, PLAGL1, TMEM150B, GOLIM4, CPNE2, PRSS12, H2BK1,
TLE5, TMEM263, RRAD, PDXP, TRAM2, AMIGO1, CBLN1, NUPR2, PTGER3, SDF4, PPIH, EZH1, RSL1D1, FTCDNL1, DBN1, CNKSR3, JTB, HMMR, NUDCD2, MARCHF9, ZNF852, VPS26C, FSTL4, PLA2G12A, HMGA2,
MPV17L, PLXNB3, RAP2B, LHB, RPP25, DNAJA1, APTX, CCND3, KCNS2, CATSPERT, MYO9A, MMP28, ZNF667, WNT10A, CTSH, PYGL, MRPL40, NPM2, LRRC14B, ANKRD44, PCDH10, MCM9, RBBP7, CDIP1, MEGF6,
DCAF11, SLC1A7, CGB3, PBX4, SLBP, MICAL3, PDXK, ZNF316, PIM2, RSPO2, APRT, SCNN1G, DYNLL1, OSGEP, RHPN1, CROCC2, PPAN-P2RY11, CD47, CGREF1, ABCA2, SKIL, GALNT15, PHLDB3, ETV1, CRAMP1,
CCDC187, ZMYND19, HBA1, HBA2, POC1B, DDHD1, POC1B-GALNT4, SLC6A16, APLN, DERL3, ACAP3, FBXO44, PSMA1, PDE3B, DNAJC11, GRIK3, SNX2, ADAM10, CAMK2A, TDRD1, BIRC7, TRMT2A, MRGPRG, TLK2, HCRT,
EFNA3, PSMA7, TPTE, RASGEF1A, ATXN2, LOC112694756, CCDC157, ALDH18A1, MCAT, ZBTB37, POLG2, CCDC40, ABITRAM, UNC5A, SLC45A4, HEXA, C1QTNF8, SLC25A41, OXTR, PRKCA, SGTB, RIDA, CA13, ANKRD16, DAZ2,
DAZ4, SERGEF, CNTLN, PEX10, KLK14, OVCH1, FAM81A, CLSTN1, HMBOX1, INTS9, ZBTB21, KLF4, TMEM86B, SHANK2, ANKRD7, PPP1R3D, EPB41L2, DNAJB1, KRTAP10-10, MTCL1, S1PR2, CNTN3, GTF2B, STAB1, LMO1,
SDK1, MPZ, OGDHL, PLCXD1, SYT17, ECHDC3, H2AC19, DIPK1A, CPEB1, BFSP2, CYTH3, PIDD1, TSPEAR, GRIFIN, SIRAL2, ARHGDIA, MGRN1, SIGLEC12, PMEPA1, ANKS3, DNAAF8, RPUSD4, SIRAL1, VAC14, ESX1,
SPPL2C, RTKN2, SULT1A4, XPNPEP1, ALYREF, CARS1, DDX49, BRD9, RGS14, ERCC6, TENT5B, IDH2, XRCC5, ALKBH2, IQANK1, LPAR5, KCNIP2, RAVER1, RGS12, CD320, GSN, ANXA5, GOLGA6L7, CDCA7L, GBX1,
REPS2, XKR8, BOLL, FRMD4B, AQP12A, FREY1, NAPRT, TECPR1, ITM2C, DTNB, PLS3, GDE1, MYPOP, RAB11FIP3, XPA, MOB2, GPSM1, CSNK1G2, RAPGEF1, SLC12A3, SMCR8, ILK, PDZD8, CCDC166, TJP3,
CIROZ, RGS6, CCDC85C, ANKRD30BL, POU2F1, SF3A2, FHIP2B, LONRF1, BMP8A, MROH6, ISM2, RNF144A, TCF3, FASN, VWA1, WFS1, SULT2B1, FOXI1, SEC14L2, SLC7A4, MT1HL1, SLC1A6, UXT, CDK10, LDAH,
HS3ST1, GFPT1, TPM1, PPIF, CARNMT1, ZNF497, DENND4A, MT1H, RAB11FIP1, F13A1, POTEB, ACOD1, BPIFB6, MIOS, CFAP99, SF1, IL9R, PRKN, EGFL7, P2RY1, MYCL, GSG1L, PRSS38, FAM169A, JAG2,
KIAA2013, GNAZ, AGO1, EIF4H, GAPDH, FITM2, IFT172, DCTD, PIR, TM7SF3, AKR7A3, GARIN5A, SGSM2, STK40, WDR5B, PPP1R35, NAXD, UXS1, SLC52A3, ZC3H15, SLC26A6, ACTL9, GOT2, ATP1A4, RNF149,
ATG7, ATXN1L, SCML2, MTLN, BBC3, NDUFA3, ANKRD18A, KYAT1, ICAM2, TEAD4, NCCRP1, IGFBP3, CD99, GDNF, FAM124A, GRK5, TSSK3, ROBO3, EFNA1, RNF187, CAPN2, ALS2CL, SYDE2, NUP210, SCARF2,
RFT1, SPICE1, CCDC51, TMA7, PLEKHD1, HES4, ATP6V0E2, POTEI, LRRC24, TMEM243, IGFALS, IGFN1, SLC25A6, H2AC25, H2BC26, ZNF829, ZNF568, RCAN1, HCN2, MAP2K2, ARHGAP21, BCLAF1, HPS5, ADAT2, KAT5,
DNPH1, YY2, STAT5B, ATXN3, SOX11, POLR3GL, CAPN8, BORA, EZHIP, G6PC3, RPS23, UCKL1, LCORL, SGCA, CDK20, ZBED6, ZC3H11A, ZMYM1, TRIP6, CAPN1, WDSUB1, TULP4, VN1R2, SLC25A13, GLDN,
DDX54, SYT3, NAT10, SDHAF1, PCID2, SNX5, CUL4A, HSFX1, EXOSC5, BCKDHA, CEACAM1, HGH1, RNASEK, IL32, MAX, IL15RA, CCNYL1, OR2A12, DHH, FKBP9, GPM6B, TMEM132E, CTAGE8, SACK1G, JMY,
CAMKK1, RNF227, UNC13D, CCN4, PYCR2, GBE1, EIF3K, MAP4K1, GADD45G, ERN1, SNX30, IFT122, BTNL9, PTH1R, MYBBP1A, TMEM185B, DZIP1, THBS2, SLC17A2, AP5Z1, TET3, OR6B2, ARHGAP23, TBK1, RTN4RL2,
ZNF775, IL34, ZNF202, METTL21A, CHAMP1, ACTR3C, NDUFA11, CREBRF, EXOSC1, ZDHHC16, LY6E, CBARP, MTX1, THBS3, ZNF589, ASCL2, CD22, ALDH4A1, SSBP4, RECQL4, DRC3, LIMK1, PTDSS2, RBMY1F, PSME3,
CFAP418, HOOK2, ADAMTS18, COG5, TUBB4A, BNIP3, RITA1, TMEM52, AOX1, REV1, SMKR1, PDE12, BCAR1, CCDC169, TNFRSF6B, RAB3GAP2, RBMY1E, DDN, SEPTIN11, FAM217B, KLHL34, NGB, IMPA2, LDHAL6B, ARHGAP20,
TDRD9, ATP5MJ, PMPCA, ENTR1, TBCD, IL13, E2F6, CCER1, KPNA4, PLEKHG2, RCCD1, MFNG, MYCBP2, PCBP1, AP1S2, PRPF6, ATIC, EGR1, SREBF1, UBE2B, CDKL3, SIRT1, NECAP2, APBB3, SLC35A4,
SSX2IP, NFX1, EIF3E, EMC2, NRARP, FOXM1, TULP3, ATP6V1B2, SPEGNB, WASHC2A, WASHC2C, LIMS2, SBNO1, TMEM258, FEN1, YBX2, MAFG, PFN1, NOL8, CENPP, KCNE4, TCL1B, EIF4E, KDM4B, AMPD3,
VPS33A, BRSK2, CHID1, WEE1, FOXN1, LRRC15, DGLUCY, UNC93B1, PIRT, KCNH4, OAF, NBEAL2, CLNS1A, PTGR3, STK33, GGCT, LRRC32, ARHGEF7, MANSC1, SBF1, TANC2, FN3KRP, DNASE1L2, HSF1, BOP1,
NETO2, PRXL2B, CCNE2, PPY, PIP4P1, PSTPIP1, PRDM4, ZC3H18, RANGRF, CLK3, B3GALT6, CTHRC1, CACNA2D2, PLVAP, GTF3C4, USP32, SGMS1, APP, KBTBD7, SH3D19, TBC1D28, NOL9, KLHL30, CLDN3, SGO2,
ANKRD27, SMCO4, DHRS7B, NPM3, HAGH, EIF2AK2, SYCE1, CTSF, ZFYVE26, FBXL16, PRR33, PRM3, CBLL2, AFF2, NPIPA6, RPS17, EIF3A, RMND1, DESI2, DCPH1, GNS, TBC1D30, CDCP1, MYL10, MIPEP,
UBE2L3, ELOVL1, MCF2L, RALB, PRDM15, EXOC3, TEX12, MCUR1, QSOX2, GCAT, CEL, RIN1, MPC1, SLC25A32, PYCR3, ALPP, TTC13, PICK1, MPG, NCMAP, HNRNPL, LRR1, ACY3, CCDC22, FMNL3,
LCE1A, HECA, FAM90A1, PRR3, SMAD2, HES7, GFER, SLC25A43, AHCTF1, TEF, PRNP, B3GNT9, RFX5, DHX35, XPO6, CD93, SUMO2, CBFA2T2, CAPN12, SH2D5, CSTB, FBXO33, MRPL45, GTPBP3, ANO8,
PWWP2A, QTRT1, CACNA1B, NKX1-2, SPTBN4, ISG15, NKAIN1, MFSD6L, ZNF324, CERS1, PITPNM2, NANP, CHIC2, EPRS1, DUSP2, VPS18, SMIM1, EPB41L4B, PPP1R3B, HPS1, SCYGR1, PRAF2, CIBAR1, HOOK3, VCF2,
RAB25, NLGN1, TUBGCP5, KHDRBS1, GSTZ1, POMT2, EPHA8, NTN3, GEMIN5, TMEM115, BRAT1, HSPBAP1, JMJD8, EPHA6, MFSD8, SYT13, LRRC26, PDCD2L, HSPE1, TREX2, MAB21L4, ZMYND8, QRFP, NTPCR, COX14,
EME1, GFRA3, GRIK4, ARFGEF2, C2CD4A, DSCC1, WDR87, SELENOP, FAM86B2, FAM86B1, SEPHS2, POLR3E, BCAT1, LRRC37A2, TMEM11, NOM1, CCT6B, QDPR, ARHGAP22, TNNI2, ZBED3, HTR7, EEF2K, TAMM41, TEX15,
NDUFAF5, ESF1, TPTE2, RADIL, REXO2, TFF2, MAPK3, ALDOC, PNLDC1, FLT3, ZNF212, ONECUT1, TRAP1, HOXD1, TENT4B, MTHFSD, YIPF7, TUBA8, JMJD4, MRPS2, RSPH10B2, ZNF124, AGL, LIMA1, FAM246A,
U2AF2, NHS, PBRM1, SORL1, AGO4, ZP4, TRMT11, TAF9, AK6, CNIH2, UBE2E1, ABCF1, ARFRP1, TIMM8A, ESPN, AKAP10, PHF2, ASPH, IGF2BP3, LSP1, SRXN1, CNFN, NSD1, TMEM184A, PXDNL,
NSMAF, THUMPD2, THOC5, S100A14, KASH5, ST3GAL5, SFXN4, IL10RA, FBXO15, KAT6A, POLA2, RNF145, NKX2-5, UBAP2, TFDP3, UBE3A, MAP6D1, MLH3, LYPD1, SORT1, UBP1, COL20A1, RAET1E, DDTL, MICAL1,
THAP12, GVQW3, EXPH5, CSAD, ZNG1A, FAM131C, RAN, MUS81, SH2D1A, LZTS1, POGLUT2, SMG1, CAMK1, TNFRSF21, CALML6, CA14, PDF, TMEM63A, MIPOL1, MAN1B1, SSTR5, ILDR2, MAEL, GNL1, TOM1L2,
SLC37A4, FAM163B, ADCY8, NCOA3, SACK1H, COMP, ZG16, SLC52A2, AZIN1, TACC3, UBA1, DRG2, SMTNL1, SOS1, GPX1, PHF21B, FAM181B, RPS29, PLCH2, KCND2, PTGES, LRRC10B, OTUD4, GPR26, IRS4,
KCTD15, NOD2, STAT1, CORO2B, B4GALT4, KBTBD6, RPL19, SLC2A8, ACBD5, KLF6, ARL8A, MBTD1, PNMA6F, MAPK1, CD164, HUS1B, UBA5, ARSF, HDAC4, DRAXIN, ELOB, LY6G6F, BHLHE40, PCBP4, ALOXE3,
ADAM30, KLHL29, TNS3, CBFA2T3, RIC1, ZNF267, BNIP3L, BECN1, SLC25A15, EPOR, ATP5MC3, TLR5, SULT4A1, CDK9, SHISA3, LHX4, MINDY2, MAPK12, TBC1D3I, FBXL13, EHMT2, ABHD18, CA4, SETD4, RNF2,
SCAMP5, ATRAID, TMEM108, LZTR1, GK, CNNM3, PHF3, SCCPDH, DOCK1, RABAC1, USP35, KCTD21, SCAMP2, KCNG1, CTSD, CACNA1E, UQCC4, SDE2, ARF6, AFG2A, TFRC, IGSF8, PNISR, TNRC6C, TXLNB,
KCNMB1, BEAN1, CPEB2, TSEN54, TEX38, LAMTOR3, COX6A2, CT55, MAN2C1, CTBP1, WFDC12, SIPA1L3, SHC2, FAM120B, RETSAT, RSPH10B, INSR, ORAI1, DHCR7, USP3, HELQ, MRPS18C, SERPINB6, CASKIN1, GRIN3B,
CLMN, SF3A1, SETD2, HS3ST5, MKKS, OXSM, HNRNPAB, TRIM55, BRICD5, HSPE1-MOB4, LNP1, TOMM70, CNNM1, PRDX5, WDR25, WARS1, CPEB4, ANKS1B, KLF9, ANXA2, TMEM44, TRIP4, PCLAF, PABPC1, ZNF648,
RIPK4, MAB21L3, RGCC, VWA2, PDK3, RASGEF1C, PRDM2, IRS1, EIF3H, TYSND1, ARHGAP9, CACNA1H, NODAL, TRIM8, PPIA, SERINC5, MMAB, FDX2, TRAF7, ARG2, NPIPA3, KRTAP10-11, SETD6, HOXC13, RASSF4,
SLC16A11, KLHL32, TIMELESS, STK26, IRX1, CLPSL2, ZNF814, DNAH14, RNFT1-DT, ANKRD36, SAMD5, BHLHA15, PIGM, DMBX1, AOPEP, ELOVL7, CDY1, CDY2A, SET, OLIG1, RBIS, NFE2L3, MRLN, IMPDH1, SRD5A1,
NSUN2, ZC3H8, KTI12, LNPK, AARSD1, RABGGTA, RPLP0, SLC6A4, RPLP2, SOX7, OR2A2, TDRD12, NCK1, RPL18A, CCDC125, SERTM1, IARS1, HNRNPD, TBX5, CCDC30, KRT27, CHORDC1, SKI, RORA, CCDC69,
MAJIN, CAGE1, KANSL1, GNB3, CNOT8, LRRC43, PLEKHG4, SNUPN, PHLPP1, C1QL3, CRPPA, HTR3C, DAW1, CLDN9, KIFC1, SOX1, KCNJ9, SEC14L3, BPIFB2, PEX5L, NDN, ATP9A, TP53BP2, MSL2, LRRFIP1,
TGIF2-RAB5IF, NAT16, GNAS, SOX12, NOP2, GLIPR2, LINGO1, ABLIM2, ULK2, UBE2G2, FXYD7, DEF6, NRN1, GFOD2, CMIP, AGA, SAPCD2, PAPOLB, SPRYD3, PEMT, MSANTD1, EXOC3L4, TBC1D26, DNLZ, RABL2A,
HOMER1, DCLK3, SLC24A1, LINGO3, RPH3AL, DLL3, ARHGAP44, PLA1A, MPDU1, KDELR3, KCNN1, CRYBG2, KLRD1, ZNF181, FBXW5, PKP3, SFT2D2, KCNMB4, FYB2, NECTIN1, RHOT1, KIAA1671, TFB1M, ISCA1, SCGB3A1,
TAF8, HINFP, LUZP2, FBLN2, CTDSPL, PRPSAP1, PLCB4, MED15, SYT2, UBE2E2, CCL17, ZSCAN10, LSM4, KSR1, PLK5, TMEM134, ZMYND15, ZBTB12, STT3B, ZMAT3, SPINDOC, SGPP2, CDKL2, PRPF39, PABPC4,
CCSAP, CCDC134, MIMS1, RNMT, ACCS, CHTF8, DERPC, SLC25A40, BTBD9, PRRT1B, IKZF2, PCMTD2, LCE3B, TMEM9B, WDR6, GCHFR, HSPG2, STKLD1, ADNP2, FAM174A, PDRG1, LGI2, LOX, NTHL1, SLC2A1,
FAM236C, MRPS6, SLC5A3, NPLOC4, MEGF11, C2CD5, PYDC1, PCBD1, ZNF132, LRRC47, RASSF10, RAB35, TMEM192, RPP40, BCL2L10, CHI3L2, LOC102724023, WNT7B, PCSK6, GCH1, KRTAP5-7, TMEM80, ARID4B, LOC102724560, SAMM50,
GMNN, LHX5, PDE4C, OSBPL2, APAF1, IKBIP, HFE, POU4F1, NTSR2, MRPL20, PVR, CHST8, SLC17A9, LRRC38, CENPVL2, TICAM1, DSN1, MRPS35, PRKCQ, REPS1, TXNL4A, JOSD1, FAM131B, TTC3, PIGP,
PGGHG, SKIDA1, WEE2, TMPRSS9, RFPL3, TELO2, AGMAT, TMEM163, HNF1A, APOBEC2, NLRP1, ITGA9, PYGO1, KRTAP13-4, F2RL3, ASPDH, JOSD2, ZNF850, PPIB, TNFRSF10C, OTOS, TMEM65, STK17B, CLDN19, NSMCE4A,
ZDHHC13, ANPEP, TTC34, S100A8, LPAR1, FA2H, TRIM47, APOL2, OTUD5, MAGT1, CPAP, NGEF, RRAGD, PPTC7, PKMYT1, SCYGR7, ANGPT4, CEND1, STK39, CARD9, PCNT, CLIC1, TIMP4, FOSL1, PPIC,
SLC12A2, CFAP68, RRP8, SOX21, ATRN, MXRA8, YTHDC1, MMRN2, MYO7A, TBX21, DUSP29, GPR158, KCNH7, SENP3, DBI, NCOA5, IMMT, CAMTA1, MOSPD3, FOXJ2, SMOX, B3GNT4, SLC25A4, LMBRD1, PNCK,
UQCC6, ARL2BP, RBFOX3, LRRC9, STAG3, ETFBKMT, LCE3C, NKRF, IGSF9B, BRPF3, DUSP10, KBTBD12, MGAT5B, MDN1, C1QTNF2, AMOT, SLC4A1, SSTR3, GTF2H5, RALY, SERAC1, TMEM47, SHB, ASPNAT, R3HDM2,
NPIPA8, IGHMBP2, MRPL21, DENND4B, VPS35, ORC6, GALNTL6, NAT8, CATIP, FYB1, NLN, PNMA8C, PLIN1, ELF5, ATG14, ATOH8, CCDC28B, PTPRN2, RGN, ABCC1, SPDYE13, MAP1LC3A, MARCHF6, ATPAF1, TSPAN33,
RASD2, RBM47, CHLSN, MYNN, ASB7, RBM48, ZMYND11, PTCHD3, CPLANE2, CREG1, CMC4, DNAAF2, ASB13, RCN1, RASGRF1, MYH3, TLX3, TENT4A, TUBGCP3, PTDSS1, MTERF3, CCL20, FTHL17, FBH1, FADS6,
H2BW1, KDM2A, SLC18A2, TIMM9, KIAA0586, SATB2, RTBDN, SORCS2, AKIP1, DENND2B, PIK3R3, PLBD1, ACVR1C, FRY, GUCA2B, ANKMY1, TARBP1, PRDM5, ABCC5, GPRC5B, NIBAN1, ATG5, LMLN, DRC9, COASY,
LHFPL3, GDI1, MAP9, TIMM23, TIMM23B, SS18L1, MRPL14, FBP1, LGALS16, FUBP1, DNAJB4, GIPC2, DUS3L, SLC22A16, NAGLU, SLC13A2, NR3C1, TRIM33, PRKCD, SFRP1, FHDC1, ROPN1, AKAP1, MRPL52, TUBG2,
APLF, TMEM132D, PARD3B, PEX11A, WDR93, PRM2, ASIC1, SLK, WDR75, TMEM252, ERVMER34-1, TMPRSS4, TIFAB, MRPL30, CARS2, COPE, LOC107987479, TBXA2R, ZNF33A, RPS27L, MIURF, ERICH3, HAPLN3, PDE10A, SPON2,
EBPL, GCFC2, TOP3A, UFSP1, GRPEL1, ZNF385D, MANSC4, IFIT5, DUSP8, CEBPA, UBE2Z, RAC2, ADPRHL1, CCDC137, RASD1, ASIC3, EFCAB14, TMEM259, DCAF1, MBD3L1, IPO4, FBXL4, SOX4, LILRA5, UFC1,
CCDC85B, CLCNKB, ASTN2, FUT7, GABARAPL1, PAXBP1, ADAMTS17, SH2D6, ESPNL, RNASEH1, ZNF626, NEUROD2, GAD2, GPRIN1, TOR4A, TFAP4, PARK7, TMEM114, DFFA, AXIN1, CHEK2, TFCP2L1, MAFA, DDC, RABL3,
GTF2E1, TMEM97, NDUFS6, FYCO1, RAB33A, ABCA3, IER2, STX10, CHCHD4, TMEM210, TMEM43, USP4, MESP1, PLTP, SPATA16, SUPT3H, SCYGR3, TIMM10, ADGRB3, EFCAB6, IGLL1, FIGLA, RAB2A, TRIP11, ASXL2,
ANKRD65, CXCL14, CHDH, ZNF710, ENTREP1, MED26, MAP3K2, PDGFC, BCAS3, SYNGR1, EPS8L3, INSIG1, EDA2R, ASB6, SLC22A2, SMIM40, SYNGR4, SVEP1, SLC35G2, CNRIP1, PLCXD3, ZNF600, KRTAP5-2, MYL1, OTUD7A,
TSPAN32, GTF2IRD1, NCKIPSD, EIF6, SNX19, UCMA, SPATA1, SNED1, KIF26B, SLC30A2, HEXD, SAMD1, ADRA2A, GGTLC1, TOR1AIP1, SLC41A1, HS3ST6, CD38, ASB1, PSMB10, MAN1A1, PUS1, SAMD14, BGN, ADM5,
FBXL18, PODXL2, PLAC8L1, DLGAP3, KAZN, INPP5K, SLC38A8, SDR42E1, ZNF638, HAPSTR1, ALX3, KLHL22, CAMK2D, OR6B3, ASAH1, ST20-MTHFS, UACA, ZNF236, UROC1, CLDN23, CDCA5, LIME1, ZFPL1, ANGPTL6, MT3,
ADGRL1, DOCK5, PLEC, OCRL, NEURL1, LSAMP, CXADR, WDR33, DNAJC1, DIP2A, PTP4A3, TM4SF5, PADI1, TMEM131L, ZNF552, SLC25A34, GADD45B, KRTDAP, SIAH1, CDC42EP1, ATP5ME, DNAJB9, THAP5, PNPLA8, LY75-CD302,
RANBP2, LGALSL, CERS6, XYLB, FRMD5, ATP5PO, SLC25A37, ZNF621, CSPG4, RNASE1, ZFC3H1, CIMIP2C, STARD7, SMIM19, KRTAP10-3, AIFM3, RASA3, ALG3, EEF1AKMT4, SORCS1, KCNN4, LCE1B, RHEBL1, VIPR1, RBM44,
SPTB, CCNP, NUDT3, SLC20A1, DCAF17, L3MBTL1, SLC6A12, LARP6, PDZD4, ITM2A, AVPR2, TNFRSF25, DCP1B, PM20D2, LRRC58, ENPP4, NAP1L1, GGTLC2, HSBP1L1, ENHO, HTR1D, SOWAHB, SLC66A2, LONRF2, COMMD4,
FOXL2NB, FOXL2, DMTN, IFT140, MAP4K2, HNRNPM, NF2, SMARCD3, SPDYE1, MIA3, GTPBP8, AKR1C1, DNAAF3, MT1G, USP40, RABGEF1, CCNI, SOAT2, ZDHHC14, FZD7, AHCYL2, NUAK2, IGFBP5, SLC61A1, PHF5A,
PTCD2, TTC31, ROM1, SHISA9, ING5, LCMT2, MAPDA, LEP, COLGALT2, SAP30, FXYD2, METTL8, IL1R1, MMP12, ARHGAP45, SSH2, NPAP1, ARID3C, ALOX5, RTP3, NALF2, ETV3, TOLLIP, MMP16, RNF152,
MCHR2, GNL2, BIK, NCOR2, OR52H1, AGAP6, EMC9, TIPE1, PRRC1, ZNF518B, ATL3, COX7A1, TK1, AFMID, HELB, ATP8B3, PLXNC1, SLC15A1, FOXP1, PMPCB, AGTPBP1, ZNF232, NFRKB, KY, CXCR5,
MARK4, SORD, PRELID3B, R3HCC1L, BCL2L13, FAM171A1, RNF14, DRD1, AKR1B1, LMTK2, MINK1, ACTL10, RIC8A, BET1L, SIVA1, TOR1AIP2, RSPH6A, CLIP2, TCTA, ARL6IP4, FAM117B, SLC6A19, LOC102724428, TBXAS1, UFSP2,
CFAP96, WASF1, SLC5A8, TACR1, CABP2, CYBC1, ZMYND10, EVPL, RFLNA, OSR1, AP1G1, LITAFD, CARD16, TENT5A, ARMCX1, PXT1, NAA30, RYR1, ZNF511-PRAP1, RPRM, GALNT11, MAP2K7, PRKD3, ECHDC2, P4HA1,
CFDP1, TMEM231, BEND5, ABR, CEP85, PIP5K1B, CIMIP1, TMPPE, CCDC9, PHOSPHO1, PIK3R5, ADAR, TBC1D32, AUH, FSCN2, SLC6A3, TMEM130, ZNF260, SLC27A3, CTSG, TBCCD1, EIF5AL1, FAM90A23, FAM90A7, FAM90A12,
FAM90A11, FAM90A24, FAM90A22, RUMY3, LDHD, NTRK1, KCNQ4, BTC, CLDN4, MAP3K10, NES, RTL6, PTPN5, ABHD14A-ACY1, KIF17, ARMC7, MOSPD1, FBXL15, RNF228, POTEG, ACTR1B, OTOP2, AMIGO2, HLF, MCF2L2

Gene set: HEY1
hes-related family bHLH transcription factor with YRPW motif 1. This gene encodes a nuclear protein belonging to the hairy and enhancer of split-related (HESR) family of basic helix-loop-helix (bHLH)-type transcriptional repressors. Expression of this gene is induced by the Notch and c-Jun signal transduction pathways. Two similar and redundant genes in mouse are required for embryonic cardiovascular development, and are also implicated in neurogenesis and somitogenesis. Alternative splicing results in multiple transcript variants. [provided by RefSeq, Jul 2008] (NCBI Entrez Gene Database, 23462)
Link: https://ncbi.nlm.nih.gov/gene/23462
